Phenotype: Dilatation of celiac artery
Species: Homo sapiens
Database: Human Phenotype Ontology gene annotations
Description: Abnormal outpouching or sac-like dilatation in the wall of the celiac artery.
Identifier: HP:0100858
Synonyms: Dilatation of coeliac artery
Parent terms: is a Dilatation of an abdominal artery

Genes with this phenotype in their diseases (2):
- ENG (endoglin): telangiectasia, hereditary hemorrhagic, type 1 (OMIM:187300)
- COL5A1 (collagen type V alpha 1 chain): Multifocal Fibromuscular Dysplasia (OMIM:619329, 1/4)
